Organism: Homo sapiens
Source: DGIdb

Targets (7):
- MAPK13 (mitogen-activated protein kinase 13): TdgClinicalTrial
- PRKD3 (protein kinase D3): DTC
- MAPK11 (mitogen-activated protein kinase 11): inhibitor; GuideToPharmacology, TdgClinicalTrial
- MAPK12 (mitogen-activated protein kinase 12): TdgClinicalTrial
- MAPK14 (mitogen-activated protein kinase 14): inhibitor; ChEMBL, GuideToPharmacology, TdgClinicalTrial
- ROCK1 (Rho associated coiled-coil containing protein kinase 1): DTC
- PRKD2 (protein kinase D2): DTC

Compound: VX-702
